Organism: Mus musculus
Source: MSigDB 2026.2.Mm, Mammalian Phenotype Ontology

Members (10):
Mef2c, Nkx2-5, Popdc1, Popdc2, Prkag2, Shox2, Sp4, Tbx3, Tbx5, Xirp2

Set: MP_ABNORMAL_IMPULSE_CONDUCTING_SYSTEM_MORPHOLOGY
any structural anomaly in the impulse-conducting system composed of modified cardiac muscle and having the power of spontaneous rhythmicity and conduction more highly developed than the rest of the heart
Exact source: MP:0004123
